# Bjornstad syndrome

Organism: Xenopus tropicalis
Source: Alliance of Genome Resources disease annotations
Evidence codes: IEA electronic annotation

A syndrome that is characterized by early onset of hearing loss and hair loss due to pili torti, has material basis in homozygous or compound heterozygous mutation in the BCS1L gene on chromosome 2q35.

Associated genes (1):
- bcs1l (BCS1 homolog, ubiquinol-cytochrome c reductase complex chaperone): implicated via orthology, IEA based on BCS1 (Sce), BCS1L (Hsa)

Identifier: DOID:0050677
Synonyms: BJS; deafness and pili torti, Bjornstad type; deafness-pili torti-hypogonadism syndrome; pili torti and nerve deafness; pili torti-deafness syndrome; pili torti-sensorineural hearing loss
Parent terms: is a autosomal recessive disease; is a sensorineural hearing loss; is a syndrome; is a hair disease; is a mitochondrial metabolism disease
